Organism: Homo sapiens
Source: KEA3, ARCHS4.coexp library
Content: genes co-expressed with the kinase across public RNA-seq samples

Co-expressed genes (300):
ABCA2, ABHD17A, ABR, ACADVL, ACAP3, ACIN1, ACTN4, ADAM15, ADD1, ADGRL1, AKT1, ANAPC2, ANKRD52, ANXA11, AP2A1, APH1A, APP, ARAP1, ARF3, ARFGAP1, ARHGEF11, ARHGEF18, ARHGEF2, ASPNAT, ATN1,
ATP13A2, ATP1A1, ATXN2L, ATXN7L3, BAG6, BCL2L2, BCL9L, BCR, BLTP2, BRSK1, BTBD2, CALM3, CAMKK2, CAMTA2, CAPN1, CAPN15, CAPNS1, CARM1, CBX7, CDC42BPB, CDK18, CENPB, CEP170B, CHD3, CHMP4B,
CIZ1, CLASRP, CLCN7, CLPTM1, CLSTN1, CLSTN3, CLUH, CNOT12, CNTNAP1, CPLX1, CPSF1, CSNK1G2, DAB2IP, DCAF15, DCTN1, DENND4B, DGCR2, DGKQ, DGKZ, DLG4, DNAJB2, DNAJC5, DNM1, DNM2, DVL1,
DYNLL2, EHBP1L1, EML3, ENGASE, EPS8L2, ERF, EVI5L, FAIM2, FAM168B, FBRS, FBRSL1, FBXL16, FBXL19, FBXO41, FLII, FURIN, GABBR1, GAK, GANAB, GAS7, GDI1, GIPC1, GIT1, GLYR1, GNAI2,
GNB1, GNB2, GRIN1, GRINA, GRK2, GSK3A, HCN2, HNRNPUL1, HNRNPUL2, HNRNPUL2-BSCL2, HR, IGSF8, INF2, INO80E, INPPL1, INTS1, IQSEC1, IQSEC2, ISY1-RAB43, ITPK1, ITPR3, KCNAB2, KCNC3, KCNJ9, KDM5C,
KIF1C, KIFC2, KLC2, KLF13, KLF16, KMT2B, KMT2D, LAMA5, LAMP1, LASP1, LDB1, LENG8, LGI3, LMF2, LMTK1, LMTK3, LRP10, LYNX1, LZTS2, MAP3K10, MAP7D1, MAPK8IP3, MARK2, MED15, MFN2,
MGAT4B, MIB2, MLLT1, MLLT6, MOGS, MPRIP, MTSS2, MXD4, MYH9, MYO9B, NACC1, NACC2, NBEAL2, NCDN, NCOR2, NCS1, NDST1, NELFB, NEURL4, NFE2L1, NGEF, NHSL3, NIBAN2, NISCH, NOP9,
NRGN, NSMF, NUCB1, NUMA1, OGDH, OGFR, PACS1, PACSIN1, PBX2, PCNX3, PFKL, PGAP6, PHRF1, PHYHIP, PI4KA, PIEZO1, PIP5K1C, PITPNM1, PKD1, PKD1P1, PKN1, PKP3, PLCB3, PLCG1, PLCH2,
PLEC, PLEKHM2, PLXNB2, PNPLA6, PPP1R12C, PPP1R9B, PPP3R1, PPP6R1, PPP6R2, PRKACA, PRKAR1B, PRKCSH, PRR12, PRRC2A, PRRC2B, PSD, PTPA, PTPN23, PXN, RAB1B, RAB35, RAB5B, RAB5C, RAI1, RALGDS,
RAP1GAP, RAPGEF1, RAPGEFL1, REXO1, RPS6KA4, RXRA, SBF1, SBNO2, SCAF1, SCRIB, SDF4, SEC16A, SEPTIN5, SEPTIN9, SF1, SGSM2, SH3BP5L, SH3GLB2, SIN3B, SIRPA, SKI, SLC25A23, SLC9A1, SMG5, SNPH,
SNRNP70, SPTAN1, SPTBN2, SREBF1, SREBF2, SRRM2, STAT6, STRN4, SUN2, SUPT6H, SYMPK, SYNGAP1, TAOK2, TBC1D9B, TEF, TFE3, THRA, TLE5, TLN1, TMEM184B, TMEM259, TMEM63A, TMEM63B, TNK2, TNPO2,
TNRC18, TOM1L2, TPCN1, TPPP, TRAF7, TRIM8, U2AF2, ULK1, UPF1, USF2, WBP2, WDR81, WDTC1, XAB2, ZBTB4, ZBTB7B, ZC3H7B, ZDHHC5, ZDHHC8, ZER1, ZMIZ2, ZNF316, ZNF512B, ZNF865, ZSWIM8

Kinase: MINK1 (misshapen like kinase 1)
